microRNA set: GO0045254 pyruvate dehydrogenase complex
Species: Mus musculus
Database: miEAA, miRWalk GO mature

microRNAs (3):
mmu-miR-124-3p, mmu-miR-181a-5p, mmu-miR-26a-5p
